Organism: Homo sapiens
Source: Enrichr library Rummagene transcription factors
Set type: gene sets mined from supplementary tables of open-access papers
Resource: https://rummagene.com/

Genes (128):
- H4C3 (H4 clustered histone 3)
- IL17C (interleukin 17C)
- H4C13 (H4 clustered histone 13)
- ABCA1 (ATP binding cassette subfamily A member 1)
- PLAUR (plasminogen activator, urokinase receptor)
- BAMBI (BMP and activin membrane bound inhibitor)
- TNFSF10 (TNF superfamily member 10)
- ICAM1 (intercellular adhesion molecule 1)
- CDKN1A (cyclin dependent kinase inhibitor 1A)
- NFE2L2 (NFE2 like bZIP transcription factor 2)
- LMNA (lamin A/C)
- CCL23 (C-C motif chemokine ligand 23)
- H4C14 (H4 clustered histone 14)
- NOD2 (nucleotide binding oligomerization domain containing 2)
- MMP2 (matrix metallopeptidase 2)
- CTSB (cathepsin B)
- ELF3 (E74 like ETS transcription factor 3)
- CD55 (CD55 molecule (Cromer blood group))
- GBP3 (guanylate binding protein 3)
- H4C9 (H4 clustered histone 9)
- ISG20 (interferon stimulated exonuclease gene 20)
- PTGS2 (prostaglandin-endoperoxide synthase 2)
- SPEF1 (sperm flagellar and cilia associated 1)
- KITLG (KIT ligand)
- MYB (MYB proto-oncogene, transcription factor)
- AGT (angiotensinogen)
- SKP2 (S-phase kinase associated protein 2)
- BCL2L1 (BCL2 like 1)
- IRF7 (interferon regulatory factor 7)
- FOSB (FosB proto-oncogene, AP-1 transcription factor subunit)
- PDGFB (platelet derived growth factor subunit B)
- UCHL1 (ubiquitin C-terminal hydrolase L1)
- SLC2A1 (solute carrier family 2 member 1)
- SOX8 (SRY-box transcription factor 8)
- G0S2 (G0/G1 switch 2)
- GADD45G (growth arrest and DNA damage inducible gamma)
- H4C2 (H4 clustered histone 2)
- PLK4 (polo like kinase 4)
- PADI1 (peptidyl arginine deiminase 1)
- DRD2 (dopamine receptor D2)
- H4C4 (H4 clustered histone 4)
- FAS (Fas cell surface death receptor)
- CYP27B1 (cytochrome P450 family 27 subfamily B member 1)
- PRDM1 (PR/SET domain 1)
- TRIM31 (tripartite motif containing 31)
- MDM2 (MDM2 proto-oncogene)
- DRAM1 (DNA damage regulated autophagy modulator 1)
- BACE1 (beta-secretase 1)
- PLK1 (polo like kinase 1)
- ALOX5 (arachidonate 5-lipoxygenase)
- CCN1 (cellular communication network factor 1)
- BHLHE40 (basic helix-loop-helix family member e40)
- RRM2 (ribonucleotide reductase regulatory subunit M2)
- FSCN1 (fascin actin-bundling protein 1)
- CTSV (cathepsin V)
- HDAC2 (histone deacetylase 2)
- H4C15 (H4 clustered histone 15)
- E2F1 (E2F transcription factor 1)
- RUNX1 (RUNX family transcription factor 1)
- BIRC5 (baculoviral IAP repeat containing 5)
- FABP5P3 (fatty acid binding protein 5 pseudogene 3)
- SLC6A4 (solute carrier family 6 member 4)
- LRRC19 (leucine rich repeat containing 19)
- KCNH2 (potassium voltage-gated channel subfamily H member 2)
- OXTR (oxytocin receptor)
- NRP1 (neuropilin 1)
- H4C1 (H4 clustered histone 1)
- H4C12 (H4 clustered histone 12)
- CACNA1H (calcium voltage-gated channel subunit alpha1 H)
- PLK2 (polo like kinase 2)
- RAG1 (recombination activating 1)
- PLA2G2A (phospholipase A2 group IIA)
- MT1X (metallothionein 1X)
- SLC2A4 (solute carrier family 2 member 4)
- IFIT3 (interferon induced protein with tetratricopeptide repeats 3)
- EGFR (epidermal growth factor receptor)
- NAIP (NLR family apoptosis inhibitory protein)
- SAT1 (spermidine/spermine N1-acetyltransferase 1)
- PRDM8 (PR/SET domain 8)
- TRAF1 (TNF receptor associated factor 1)
- MT2A (metallothionein 2A)
- ASS1 (argininosuccinate synthase 1)
- EDN1 (endothelin 1)
- SDC4 (syndecan 4)
- ATF3 (activating transcription factor 3)
- HIF1A (hypoxia inducible factor 1 subunit alpha)
- HOXC4 (homeobox C4)
- GBP2 (guanylate binding protein 2)
- FABP5 (fatty acid binding protein 5)
- H4C16 (H4 histone 16)
- SMPD1 (sphingomyelin phosphodiesterase 1)
- ITPR1 (inositol 1,4,5-trisphosphate receptor type 1)
- CCR7 (C-C motif chemokine receptor 7)
- FLOT1 (flotillin 1)
- NFATC2 (nuclear factor of activated T cells 2)
- FCGRT (Fc gamma receptor and transporter)
- CCL15 (C-C motif chemokine ligand 15)
- KCNN4 (potassium calcium-activated channel subfamily N member 4)
- H4C8 (H4 clustered histone 8)
- GBP1 (guanylate binding protein 1)
- CCN2 (cellular communication network factor 2)
- DBI (diazepam binding inhibitor, acyl-CoA binding protein)
- CCL20 (C-C motif chemokine ligand 20)
- SQSTM1 (sequestosome 1)
- OPTN (optineurin)
- HSPA1B (heat shock protein family A (Hsp70) member 1B)
- MAT2A (methionine adenosyltransferase 2A)
- HMOX1 (heme oxygenase 1)
- GADD45B (growth arrest and DNA damage inducible beta)
- CTSL (cathepsin L)
- H4C5 (H4 clustered histone 5)
- TNFRSF12A (TNF receptor superfamily member 12A)
- TIMP2 (TIMP metallopeptidase inhibitor 2)
- LCN2 (lipocalin 2)
- ARHGEF2 (Rho/Rac guanine nucleotide exchange factor 2)
- PCLAF (PCNA clamp associated factor)
- TFF1 (trefoil factor 1)
- H4C6 (H4 clustered histone 6)
- LGALS1 (galectin 1)
- ARHGEF39 (Rho guanine nucleotide exchange factor 39)
- GZMH (granzyme H)
- CD59 (CD59 molecule (CD59 blood group))
- CXCR4 (C-X-C motif chemokine receptor 4)
- CCRL2 (C-C motif chemokine receptor like 2)
- SPIB (Spi-B transcription factor)
- H4C11 (H4 clustered histone 11)
- S100A10 (S100 calcium binding protein A10)
- GZMB (granzyme B)

Gene list: PMC4677459-NIHMS65392-supplement-Dataset3.xlsx-NFKB1-Unnamed 2 NFKB1
Study: PMC4677459
